Compound: DANAZOL
Species: Homo sapiens
Database: Probes & Drugs

Targets (7):
- BLM (BLM RecQ like helicase): biochemical pActivity 5.6
- FTL (ferritin light chain): biochemical pActivity 4.85
- GMNN (geminin DNA replication inhibitor): biochemical pActivity 4.6
- LMNA (lamin A/C): biochemical pActivity 6.5
- MAPT (microtubule associated protein tau): biochemical pActivity 4.7
- NPSR1 (neuropeptide S receptor 1): biochemical pActivity 5.0
- PMP22 (peripheral myelin protein 22): biochemical pActivity 4.37
